Organism: Homo sapiens
Source: miEAA, NPInter precursor

microRNAs (5):
hsa-mir-107, hsa-mir-150, hsa-mir-24-1, hsa-mir-6766, hsa-mir-6838

microRNA set: AL022341.3
